antipsychotic response ; weight gain
Homo sapiens, Harmonizome dataset GAD Gene-Disease Associations

disease cluster belonging to disease group metabolic (Genetic Association Database)

Set type: disease
Association: gene-disease associations curated from genetic association studies
Measurement: genetic association by data aggregation from genome-wide association and other genetic association studies

Genes (10):
- ADCY9 (adenylate cyclase 9)
- ADORA2A (adenosine A2a receptor)
- CREBBP (CREB binding lysine acetyltransferase)
- ADCY8 (adenylate cyclase 8)
- ADCY1 (adenylate cyclase 1)
- ACE (angiotensin I converting enzyme)
- DBH (dopamine beta-hydroxylase)
- DAO (D-amino acid oxidase)
- CREB1 (cAMP responsive element binding protein 1)
- ADCY2 (adenylate cyclase 2)
